Organism: Homo sapiens
Source: Harmonizome dataset GeneSigDB Published Gene Signatures
Set type: PubMedID
Association: gene-PubMedID associations by PubMedID of publication reporting gene signature
Measurement: association by data aggregation

Genes (11):
- ARNT (aryl hydrocarbon receptor nuclear translocator)
- CDK7 (cyclin dependent kinase 7)
- FETUB (fetuin B)
- MAP4K4 (mitogen-activated protein kinase kinase kinase kinase 4)
- OTUB2 (OTU deubiquitinase, ubiquitin aldehyde binding 2)
- PWP1 (PWP1 homolog, endonuclein)
- QDPR (quinoid dihydropteridine reductase)
- SH2B3 (SH2B adaptor protein 3)
- SMAD6 (SMAD family member 6)
- TCEA1 (transcription elongation factor A1)
- TMPRSS4 (transmembrane serine protease 4)

Set: 18959789-Table3
Study: PMID:18959789
Link: http://genesigdb.org/genesigdb/signaturedetail.jsp?signatureId=18959789-Table3
